Gene list: EVSAT
Species: Homo sapiens
Database: Harmonizome dataset CCLE Cell Line Gene Mutation Profiles
Set type: cell line
Association: gene-cell line associations by mutation of gene in cell line
Measurement: gene mutation by hybrid capture sequencing

Genes (125):
ATM PIK3C2A NLRP3 AKAP9 PRKDC TLK1 ARHGAP29 TAF1 MLLT11 NCAM1 LATS1 MAPKBP1 JAK3 ROCK2 ZNF668 PEX5L PLEKHA5 EPHA4 RASA1 GRIA3 CDH1 RPS6KA5 EPHA6 LRP2 MAP3K1
HMMR FGFR1 NIN NPM1 NUP214 TRPS1 TGFBR1 HNRNPH1 NFIA CEP43 MAML3 MAML2 KLK7 CSMD3 TRRAP PI4KA BUB1 MECOM PDCD11 PTCH2 LRRC7 AURKC NPR1 SPEN TTBK1
DACH1 CLTCL1 PIK3R1 ITPR2 FBN2 RPS6KA6 CDK11B ILK SULF1 TBCK STK31 VEGFC FN1 PRKCA ADAM29 CHRNA5 PIK3CG KMT2C PPP1R3A CATSPERB MAP3K4 CDK5 ABCA3 ALPK1 NR1H2
RBPJ PTCH1 FBXW7 WDHD1 ADAM28 FLNA TMEM123 ETV1 CTBP2 CNTN6 BTG1 TP53 RAD51 CNTRL CDK1 UNC13C MAF CHD8 BCR GUCY2C FZD1 ASTN1 ASPH NOTCH4 RGL1
MAP3K14 RASGRF2 TYRO3 FLI1 EGFR CREBBP TBX18 CHD1 GNAS AKAP12 NTRK1 PAX3 CHD5 AKT3 WNK1 TRPM8 RPS6KL1 NEK3 PRKCG F8 ZNF521 PTEN PGR MAP4K4 NUP210
